Organism: Homo sapiens
Source: miEAA, miRTarBase mature

microRNAs (10):
hsa-miR-1229-3p hsa-miR-18a-3p hsa-miR-197-3p hsa-miR-21-5p hsa-miR-30b-5p hsa-miR-30c-5p hsa-miR-454-5p hsa-miR-615-3p hsa-miR-877-3p hsa-miR-92b-3p

microRNA set: CEP152
